Organism: Homo sapiens
Source: miEAA, NPInter mature

microRNAs (76):
- hsa-miR-181c-3p
- hsa-miR-548e-3p
- hsa-miR-2115-3p
- hsa-miR-154-3p
- hsa-miR-619-3p
- hsa-miR-3148
- hsa-miR-1297
- hsa-miR-29a-3p
- hsa-miR-639
- hsa-miR-543
- hsa-miR-664a-3p
- hsa-miR-508-3p
- hsa-miR-30b-3p
- hsa-miR-579-3p
- hsa-miR-138-2-3p
- hsa-miR-1299
- hsa-miR-1179
- hsa-miR-302c-3p
- hsa-miR-33a-3p
- hsa-miR-126-3p
- hsa-miR-4465
- hsa-miR-561-3p
- hsa-miR-338-3p
- hsa-miR-1202
- hsa-miR-181d-5p
- hsa-miR-194-5p
- hsa-miR-1248
- hsa-miR-4308
- hsa-miR-449c-3p
- hsa-miR-324-3p
- hsa-miR-877-3p
- hsa-miR-129-2-3p
- hsa-miR-944
- hsa-miR-19b-2-5p
- hsa-miR-596
- hsa-miR-3143
- hsa-miR-19b-1-5p
- hsa-miR-340-3p
- hsa-miR-188-3p
- hsa-miR-513a-3p
- hsa-miR-26b-3p
- hsa-miR-3116
- hsa-miR-103a-2-5p
- hsa-miR-4293
- hsa-miR-3163
- hsa-miR-498-5p
- hsa-miR-183-3p
- hsa-miR-1290
- hsa-miR-19a-3p
- hsa-miR-4328
- hsa-miR-589-3p
- hsa-miR-181a-3p
- hsa-miR-548f-3p
- hsa-miR-548a-3p
- hsa-miR-665
- hsa-miR-661
- hsa-miR-200a-3p
- hsa-miR-3133
- hsa-miR-375-3p
- hsa-miR-1305
- hsa-miR-519e-3p
- hsa-miR-875-3p
- hsa-miR-515-3p
- hsa-miR-409-3p
- hsa-miR-4254
- hsa-miR-141-3p
- hsa-miR-548b-3p
- hsa-miR-181b-5p
- hsa-miR-1237-3p
- hsa-miR-205-3p
- hsa-miR-548g-3p
- hsa-miR-516b-3p
- hsa-miR-4262
- hsa-miR-26a-2-3p
- hsa-miR-516a-3p
- hsa-miR-323a-3p

microRNA set: NIPBL
